Disease: X-linked Spondyloepimetaphyseal Dysplasia with Hypomyelinating Leukodystrophy
Species: Homo sapiens
Database: Rat Genome Database disease ontology annotations
Identifier: DOID:9000068
Synonyms: leukoencephalopathy with metaphyseal chondrodysplasia; LKMCD; SEMDHL; Sketetal dysplasia, coarse facies, mental retardation; SPONDYLOEPIMETAPHYSEAL DYSPLASIA, BIEGANSKI TYPE; Spondyloepimetaphyseal dysplasia X-linked with mental deterioration
Parent terms: is a X-linked spondyloepimetaphyseal dysplasia; is a intellectual disability; is a Leukoencephalopathies
Evidence codes: IAGP association of genotype and phenotype

Genes annotated directly (1):
- AIFM1 (apoptosis inducing factor mitochondria associated 1): IAGP from OMIM
